# Wbp11 (WW domain binding protein 11)

Organism: Mus musculus
Source: RegNetwork

Targets (3):
Ppp1cc Ppp1ca Gm12892
